# negative regulation of serotonin secretion

Organism: Mus musculus
Source: Gene Ontology annotations
Aspect: biological process
Evidence codes: IDA direct assay; IMP mutant phenotype; ISO sequence orthology

Any process that stops, prevents, or reduces the frequency, rate or extent of the regulated release of serotonin.

Genes annotated directly (2):
- Cd300a (CD300A molecule): acts upstream of or within, IDA (negatively regulates serotonin secretion) PMID:12874256
- Htr1b (5-hydroxytryptamine (serotonin) receptor 1B): involved in, IMP PMID:9349547

Genes annotated directly: involved in, ISO (4):
- Cnr1 (cannabinoid receptor 1)
- Hrh3 (histamine receptor H3)
- Htr7 (5-hydroxytryptamine (serotonin) receptor 7)
- Maob (monoamine oxidase B)

Identifier: GO:0014063
Synonyms: down regulation of serotonin secretion; down-regulation of serotonin secretion; downregulation of serotonin secretion
Parent terms: is a regulation of serotonin secretion; is a negative regulation of monoatomic ion transport; is a negative regulation of secretion by cell
Regulates: negatively regulates serotonin secretion
